regulation of protein localization to cell leading edge
Caenorhabditis elegans, Gene Ontology annotations

Any process that modulates the frequency, rate or extent of protein localization to cell leading edge.

Identifier: GO:1905871
Synonyms: regulation of protein localisation in cell leading edge; regulation of protein localisation to cell leading edge; regulation of protein localization in cell leading edge
Parent terms: is a regulation of protein localization
Regulates: regulates protein localization to cell leading edge
Aspect: biological process
Evidence codes: IMP mutant phenotype

Genes annotated directly (1):
- spv-1 (F-BAR domain-containing protein;Spermathecal Physiology Variant): involved in, IMP (has input cdc-42) PMID:26578656
